Set: Type 1 plasminogen deficiency
Species: Homo sapiens
Database: Enrichr library Rare Diseases AutoRIF ARCHS4 Predictions
Set type: genes associated with a disease
Resource: https://amp.pharm.mssm.edu/geneshot/

Genes (200):
ABCD1 ACP2 ACSL1 ADORA2A AMPD3 ANXA11 AP5B1 ARAP1 ARHGAP31 ARHGEF11 ARHGEF2 ATP13A3 BCL3 C1QA C1QC C1R C1S C3AR1 CAPG CCR1 CCR5 CCRL2 CD14 CD163 CD274
CD4 CD68 CD81 CEBPB CEBPD CHMP4B CHPF2 CLCF1 CLCN7 CREG1 CSF1R CTSA CTSB CTSD CTSL CTSZ CXCL16 CXCL3 DHX58 DRAM1 EHBP1L1 EHD1 EHD4 ELF4 ELL
EMILIN2 ENG FAM20C FCGRT FLVCR2 FNDC3B FOSL2 FTL FURIN GAA GADD45B GM2A GNAI2 GNS GPR84 GRAMD1A GRINA GRN H6PD HCK HELZ2 HEXB ICAM1 IER3 IFI30
IFNGR2 IGF2R IL10RA IL13RA1 IL1B IL1RN IRAK2 ISY1-RAB43 LACTB LAMP1 LGMN LHFPL2 LILRB2 LILRB4 LILRB5 LMNA LRP1 LRP10 MAN2B1 MAP2K3 MAPKAPK2 METRNL MGAT1 MMP14 MMP19
MOB3C MSC MVP MYH9 MYO9B NAGLU NFKB1 NFKB2 NFKBIE NIBAN2 NINJ1 NPL NUCB1 OGFR OSCAR PDCD1LG2 PFKFB3 PI4K2A PIK3R5 PILRA PIM3 PLAUR PLEKHM2 PLEKHO2 PLXND1
PML PNPLA6 PPARD PPP1R18 PRKCD PSAP PTGS2 PTPN1 PXDC1 RAB20 RAB35 RAB5C RAB7B RAPGEF1 RELB RIPK1 RNF19B RNH1 RRAS RXRA SBNO2 SDF4 SERPINB8 SIGLEC1 SIGLEC9
SIRPA SLC15A3 SLC16A3 SLC2A6 SLC43A2 SNX9 SOCS3 SOD2 SPHK1 SPSB1 SQOR SQSTM1 SRC STAB1 STK40 STX11 TBC1D2B TCIRG1 TFE3 TGFB1 TGFBR2 TGOLN2 TICAM1 TIMP2 TLN1
TLR2 TMBIM1 TMEM127 TNFAIP2 TNFRSF1A TNFRSF1B TNIP1 TNS3 TOM1 TPCN1 TPP1 TRAF1 TRIM25 TRIP10 TSPAN4 TYMP UNC93B1 VASP VSIG4 WDR1 WDR81 ZC3H12A ZDHHC5 ZNFX1 ZYX
